Weill-Marchesani syndrome
Xenopus tropicalis, Alliance of Genome Resources disease annotations

A syndrome characterized by short stature, brachycephaly and other facial abnormalities, brachydactyly, joint stiffness and distinctive ocular abnormalities.

Identifier: DOID:0050475
Synonyms: congenital mesodermal dysmorphodystrophies; congenital mesodermal dysmorphodystrophy; congenital mesodermal dystrophy; Marchesani Syndrome; Marchesani-Weill syndromes; spherophakia brachymorphia syndrome
Parent terms: is a autosomal genetic disease; is a syndrome; is a Hereditary Eye Diseases; is a Multiple Abnormalities; is a Dwarfism
Child terms with annotated genes: Weill-Marchesani syndrome 1 (1); Weill-Marchesani syndrome 2 (1); Weill-Marchesani syndrome 4 (1)
Evidence codes: IEA electronic annotation

Associated genes (4):
- adamts10 (ADAM metallopeptidase with thrombospondin type 1 motif 10): implicated via orthology, IEA based on Adamts10 (Mmu)
- adamts17 (ADAM metallopeptidase with thrombospondin type 1 motif 17): implicated via orthology, IEA based on Adamts17 (Mmu)
- fbn1 (fibrillin 1): implicated via orthology, IEA based on FBN1 (Hsa), Fbn1 (Mmu)
- tnf (tumor necrosis factor): marker via orthology, IEA based on TNF (Hsa)
